GOBP_REGULATION_OF_METALLOPEPTIDASE_ACTIVITY
Mus musculus, MSigDB 2026.2.Mm, GO biological process

regulation of metallopeptidase activity

Exact source: GO:1905048

Members (5):
Mmp2, Timp1, Antxr1, Svbp, Timp2
